Organism: Mus musculus
Source: miEAA, miRPathDB GO Biological process mature

microRNAs (2):
mmu-miR-133b-3p mmu-miR-2861

microRNA set: cell motility
